EPIDERMOLYSIS BULLOSA, JUNCTIONAL, LOCALISATA VARIANT (disorder)
Homo sapiens, DisGeNET, curated associations

UMLS: C2608084
Class: Disease or Syndrome

Associated genes (5):
- ITGB4 (integrin subunit beta 4): score 0.50; CTD; 0 papers
- LAMA3 (laminin subunit alpha 3): score 0.50; CTD; 0 papers
- LAMB3 (laminin subunit beta 3): score 0.50; CTD; 0 papers
- LAMC2 (laminin subunit gamma 2): score 0.50; CTD; 1 papers
- COL17A1 (collagen type XVII alpha 1 chain): score 0.40; CTD; 1 papers
